# regulation of mitochondrial translation

Organism: Rattus norvegicus
Source: Gene Ontology annotations
Aspect: biological process
Evidence codes: IBA biological aspect of ancestor; IEA electronic annotation; ISO sequence orthology

Any process that modulates the frequency, rate or extent of the chemical reactions and pathways resulting in the formation of proteins by the translation of mRNA in a mitochondrion.

Genes annotated directly (7):
- Lrpprc (leucine-rich pentatricopeptide repeat containing): acts upstream of or within, ISO | involved in, IBA
- Shmt2 (serine hydroxymethyltransferase 2): involved in, ISO
- Nsun3 (NOP2/Sun RNA methyltransferase 3): involved in, ISO
- Mtg1 (mitochondrial ribosome-associated GTPase 1): involved in, IEA; ISO
- Mtg2 (mitochondrial ribosome-associated GTPase 2): involved in, ISO
- Alkbh1 (alkB homolog 1, histone H2A dioxygenase): involved in, IEA; ISO
- Taco1 (translational activator of cytochrome c oxidase I): acts upstream of or within, ISO | involved in, IEA

Further genes annotated to more specific terms (16):
- Slc6a6 (solute carrier family 6 member 6)
- Mettl8 (methyltransferase 8, tRNA N3-cytidine)
- Rpusd3 (RNA pseudouridine synthase D3)
- Malsu1 (mitochondrial assembly of ribosomal large subunit 1)
- Coa3 (cytochrome C oxidase assembly factor 3)
- Cdk5rap1 (CDK5RAP1 mitochondrial tRNA methylthiotransferase)
- Uqcc2 (ubiquinol-cytochrome c reductase complex assembly factor 2)
- Rpusd4 (RNA pseudouridine synthase D4)
- Mief1 (mitochondrial elongation factor 1)
- Mpv17l2 (MPV17 mitochondrial inner membrane protein like 2)
- Trub2 (TruB pseudouridine synthase family member 2)
- Rmnd1 (required for meiotic nuclear division 1 homolog)
- C1qbp (complement C1q binding protein)
- Nfat5 (nuclear factor of activated T-cells 5)
- Ddx3x (DEAD-box helicase 3, X-linked)
- Fastkd3 (FAST kinase domains 3)

Identifier: GO:0070129
Synonyms: regulation of mitochondrial protein anabolism; regulation of mitochondrial protein biosynthesis; regulation of mitochondrial protein formation; regulation of mitochondrial protein synthesis
Parent terms: is a regulation of translation; is a regulation of mitochondrial gene expression
Regulates: regulates mitochondrial translation
Child terms with annotated genes: negative regulation of mitochondrial translation (1); positive regulation of mitochondrial translation (16)
